Compound: adenylosuccinate
Species: Homo sapiens
Database: DSigDB
Evidence: text mining of abstracts

Genes named with it (1):
- ADSL (adenylosuccinate lyase): PMID 20884265, 20884265, 20884265, 22812634, 23404497
